# Nfat5 (nuclear factor of activated T cells 5)

Organism: Mus musculus
Source: TransmiR v3, ChIP-seq

Level 1: binding at a predicted promoter (2):
mmu-mir-6236, mmu-mir-5119
